# cell-cell adhesion mediator activity

Organism: Drosophila melanogaster
Source: Gene Ontology annotations
Aspect: molecular function
Evidence codes: IBA biological aspect of ancestor; IDA direct assay; IEA electronic annotation; IPI physical interaction

The binding by a cell-adhesion protein on the cell surface to an extracellular component of a different cell, to mediate adhesion of the cell to another cell.

Genes annotated directly (5):
- bdl (borderless): enables, IPI with tutl PMID:24174674; IBA; IEA
- Nlg1 (Neuroligin 1): enables, IDA (has input Nrx-1) PMID:27838296
- Nlg2 (Neuroligin 2): enables, IDA (has input Nrx-1) PMID:23136438
- Nrx-1 (Neurexin 1): enables, IDA (has input Nlg2) PMID:23136438; IDA (has input Nlg1) PMID:27838296
- tutl (turtle): enables, IPI with bdl PMID:24174674; IBA; IEA

Genes annotated directly: enables, IBA (13):
Cals Dscam3 Cont Dscam4 NijB NijA NijC Fas2 otk Dscam2 otk2 Bsg ImpL2

Identifier: GO:0098632
Synonyms: cell-cell adhesion molecule; protein binding involved in cell-cell adhesion
Parent terms: is a cell adhesion mediator activity
